non-arteritic anterior ischemic optic neuropathy
Mus musculus, Alliance of Genome Resources disease annotations

An anterior ischemic optic neuropathy that is characterized by near-complete vision loss caused by acute ischemic damage to the optic nerve due to non-inflammatory small vessel disease.

Identifier: DOID:0050864
Synonyms: NAION; non-arteritic AION; non-arteritic anterior ischaemic optic neuropathy; nonarteritic anterior ischaemic optic neuropathy; nonarteritic anterior ischemic optic neuropathy
Parent terms: is a anterior ischemic optic neuropathy
Evidence codes: IEA electronic annotation

Associated genes (6):
- Itgb3 (integrin beta 3): implicated via orthology, IEA based on ITGB3 (Hsa)
- F5 (coagulation factor V): implicated via orthology, IEA based on F5 (Hsa)
- Ace (angiotensin I converting enzyme): implicated via orthology, IEA based on ACE (Hsa)
- Mthfr (methylenetetrahydrofolate reductase): implicated via orthology, IEA based on MTHFR (Hsa)
- Gp1ba (glycoprotein 1b, alpha polypeptide): implicated via orthology, IEA based on GP1BA (Hsa)
- Crp (C-reactive protein, pentraxin-related): marker via orthology, IEA based on CRP (Hsa)
